# Hypercalciuria

Organism: Homo sapiens
Source: Harmonizome dataset DisGeNET Gene-Phenotype Associations
Set type: phenotype
Association: gene-phenotype associations curated from genetic association studies
Measurement: genetic association by data aggregation from genome-wide association and other genetic association studies

Genes (53):
SLC12A1 PIK3C2A MT-ND6 PIGT BAZ1B SLC34A3 CLDN16 ADCY10 VDR WNK4 MT-ND5 KCNJ1 TRPV5 BTNL2 MT-ND4 EFL1 ELN TBL2 CDC73 MT-CO1 MT-CO2 CLDN19 GTF2IRD1 SLC20A2 KCNJ5
POMC RFC2 CDKN1C GTF2I ALPL FCGR2A GCM2 TUBB6 CASR TGFB1 MEN1 SLC34A1 CLIP2 LIMK1 HLA-DRB1 PTH CFTR AFG3L2 CYP24A1 CLCN5 GNA11 ATP7B PTH1R OCRL MT-ND1
MT-CO3 AMMECR1 MAGED2

Link: https://www.disgenet.org/browser/0/1/0/C0020438
